Ser(Gly)-tRNA(Ala) hydrolase activity
Escherichia coli K-12, Gene Ontology annotations

Catalysis of the hydrolysis of misacylated Ser-tRNA(Ala) and Gly-tRNA(Ala).

Identifier: GO:0043908
Synonyms: Ser(Gly)-tRNAAla hydrolase activity
Parent terms: is a carboxylic ester hydrolase activity; is a catalytic activity, acting on a tRNA
Aspect: molecular function
Evidence codes: IEA electronic annotation

Genes annotated directly (1):
- dtd (D-aminoacyl-tRNA deacylase): enables, IEA
